# TAP2 binding

Organism: Sus scrofa
Source: Gene Ontology annotations
Aspect: molecular function
Evidence codes: IEA electronic annotation

Binding to the TAP2 subunit of TAP (transporter associated with antigen processing) protein.

Genes annotated directly (1):
- TAP1 (transporter 1, ATP binding cassette subfamily B member): enables, IEA

Identifier: GO:0046979
Parent terms: is a TAP binding
